# NADH Dehydrogenase Activity (GO:0003954)

Organism: Homo sapiens
Source: Enrichr library GO Molecular Function 2026
Set type: genes annotated to a Gene Ontology molecular function
Resource: http://www.geneontology.org/

Genes (11):
- NDUFS8 (NADH:ubiquinone oxidoreductase core subunit S8)
- RTN4IP1 (reticulon 4 interacting protein 1)
- NDUFS7 (NADH:ubiquinone oxidoreductase core subunit S7)
- MT-ND1 (mitochondrially encoded NADH dehydrogenase 1)
- NDUFS2 (NADH:ubiquinone oxidoreductase core subunit S2)
- NQO1 (NAD(P)H quinone dehydrogenase 1)
- ENOX1 (ecto-NOX disulfide-thiol exchanger 1)
- MT-ND4 (mitochondrially encoded NADH dehydrogenase 4)
- NDUFA9 (NADH:ubiquinone oxidoreductase subunit A9)
- NDUFV2 (NADH:ubiquinone oxidoreductase core subunit V2)
- NDUFS3 (NADH:ubiquinone oxidoreductase core subunit S3)
